Compound: 2'-DEOXYURIDINE
Species: Homo sapiens
Database: DSigDB
Evidence: PubChem bioassay activity

Targets (1):
- MRGPRX1 (MAS related GPR family member X1)
